Organism: Mus musculus
Source: Alliance of Genome Resources disease annotations
Evidence codes: IEA electronic annotation

Associated genes (2):
- Il12b (interleukin 12b): implicated via orthology, IEA based on IL12B (Hsa)
- Tlr5 (toll-like receptor 5): marker via orthology, IEA based on Tlr5 (Rno)

Further genes annotated to more specific terms (6):
H2-Eb2, Tnf, H2-Ab1, H2-Eb1, Cftr, Lta

Disease: salmonellosis
A primary bacterial infectious disease caused by the bacteria of the genus Salmonella. It has symptoms diarrhea, fever, vomiting, and abdominal cramps 12 to 72 hours after infection. In most cases, the illness lasts four to seven days, and most people recover without treatment.
Identifier: DOID:0060859
Synonyms: salmonella infection; salmonella infections
Parent terms: is a primary bacterial infectious disease; is a Enterobacteriaceae Infections
Child terms with annotated genes: typhoid fever (6)
